Organism: Caenorhabditis elegans
Source: WormEnrichr library GO Biological Process 2018
Set type: genes annotated to a Gene Ontology biological process

Genes (25):
tir-1, cnc-5, bli-3, daf-4, nipi-3, cnc-11, pkc-3, cnc-1, sma-6, tpa-1, abl-1, rga-6, nlp-33, cnc-6, cnc-2, dcar-1, lys-7, sma-3, elt-3, cnc-4, dbl-1, gpa-12, nlp-31, pmk-1, rack-1

Gene set: defense response to fungus (GO:0050832)
